# interommatidial bristle

Organism: Drosophila melanogaster
Source: Alliance of Genome Resources curated wild-type expression

Small mechanosensory hair found between ommatidia of the adult eye (Ready et al., 1976). There are around 600-650 of these per eye (Eichler et al., 2024) and they are usually found at the anterior ends of each of the two horizontal faces of each (hexagonal) ommatidium (Ready et al., 1976). Their placement is less regular towards the anterior region of the eye and they are not usually found around the edges of the eye (Ready et al., 1976).

Genes expressed here (13):
- ct (cut): (pupal stage P6, immunohistochemistry) PMID:8330519
- cindr (CIN85 and CD2AP related): (pupal stage P7, immunohistochemistry) PMID:18362180; (pupal stage P6, immunohistochemistry) PMID:18362180
- ss (spineless): (pharate adult stage P8, RNA in situ) PMID:16525464
- spi (spitz): (pupal stage P6, immunohistochemistry) PMID:9584131
- mir-bft (bereft): (pupal stage P6, in situ reporter) PMID:20563308
- Dlip3 (Dorsal interacting protein 3): (third instar larval stage, immunohistochemistry) PMID:18761008
- Trl (Trithorax-like): (pupal stage P6, immunohistochemistry) PMID:18033669; (pupal stage P7, immunohistochemistry) PMID:18033669
- bbg (big bang): (pharate adult stage P8, immunohistochemistry) PMID:16423565
- Torsin (torsin): (pupal stage P6, immunohistochemistry) PMID:16967506; (pupal stage P7, immunohistochemistry) PMID:16967506
- onecut (onecut): (P-stage, immunohistochemistry) PMID:11025207
- ft (fat): (third instar larval stage, immunohistochemistry) PMID:20110315; (pupal stage P6, immunohistochemistry) PMID:20110315
- mir-263b (mir-263b stem loop): (pupal stage P6, in situ reporter) PMID:20563308
- Su(H) (Suppressor of Hairless): (pupal stage, western) PMID:8674407

Identifier: FBbt:00004133
Synonyms: eye bristle; InOm bristle; interfacetal bristle
Parent terms: is a adult head bristle; is a microchaeta; part of eye
